Organism: Homo sapiens
Source: Harmonizome dataset GO Biological Process Annotations 2023
Set type: biological process
Association: gene-biological process associations from curated gene annotations
Measurement: association by literature curation

Genes (18):
APOE, AQP1, CD36, CGAS, GUCY1A1, GUCY1A2, GUCY1B1, GUCY1B2, HTR2B, HTR2C, INS, IRAG1, KCNC2, NPPA, NPPB, PDE2A, PDE3A, PDE9A

Gene set: cGMP-mediated signaling
Any intracellular signal transduction in which the signal is passed on within the cell via cyclic GMP (cGMP). Includes production of cGMP, and downstream effectors that further transmit the signal within the cell. (Gene Ontology, GO_0019934)
Link: http://amigo.geneontology.org/amigo/term/GO_0019934
